Set: Peptidase M24, structural domain
Species: Homo sapiens
Database: Harmonizome dataset InterPro Predicted Protein Domain Annotations
Link: https://www.ebi.ac.uk/interpro/entry/IPR000994
Set type: protein domain
Association: protein-protein domain associations by sequence similarity to domain signatures
Measurement: association by computational motif search

Genes (9):
- METAP2 (methionyl aminopeptidase 2)
- PA2G4 (proliferation-associated 2G4)
- XPNPEP2 (X-prolyl aminopeptidase 2)
- PEPD (peptidase D)
- SUPT16H (SPT16 homolog, facilitates chromatin remodeling subunit)
- XPNPEP1 (X-prolyl aminopeptidase 1)
- XPNPEP3 (X-prolyl aminopeptidase 3)
- METAP1 (methionyl aminopeptidase 1)
- METAP1D (methionyl aminopeptidase type 1D, mitochondrial)
